Gene set: regulation of phosphorylation (GO:0042325)
Species: Danio rerio
Database: FishEnrichr library GO Biological Process 2018
Set type: genes annotated to a Gene Ontology biological process

Genes (14):
- scn1lab (sodium channel, voltage-gated, type I like, alpha b)
- cox7a2a (cytochrome c oxidase subunit 7A2a)
- uqcc2 (ubiquinol-cytochrome c reductase complex assembly factor 2)
- rictorb (RPTOR independent companion of MTOR, complex 2b)
- cdkn1bb (cyclin dependent kinase inhibitor 1Bb)
- cdkn1ca (cyclin dependent kinase inhibitor 1Ca)
- cdkn1cb (cyclin dependent kinase inhibitor 1Cb)
- cox7a2b (cytochrome c oxidase subunit 7A2b)
- cdkn1ba (cyclin dependent kinase inhibitor 1Ba)
- adcy5 (adenylate cyclase 5)
- ankle2 (ankyrin repeat and LEM domain containing 2)
- cox7a1 (cytochrome c oxidase subunit 7A1)
- rictora (RPTOR independent companion of MTOR, complex 2 a)
- cox7a2l (cytochrome c oxidase subunit 7A2 like)
